# mmu05010 Alzheimers disease

Organism: Mus musculus
Source: miEAA, miRWalk Pathways mature

microRNAs (41):
mmu-miR-181b-5p, mmu-miR-541-5p, mmu-miR-298-5p, mmu-miR-297a-5p, mmu-mir-483, mmu-miR-125b-5p, mmu-miR-20a-5p, mmu-miR-140-5p, mmu-miR-223-3p, mmu-miR-301b-3p, mmu-miR-351-5p, mmu-miR-124-3p, mmu-miR-155-5p, mmu-miR-134-5p, mmu-miR-195a-5p, mmu-miR-328-3p, mmu-let-7b-5p, mmu-miR-15a-5p, mmu-miR-34b-5p, mmu-miR-19b-3p, mmu-miR-9-5p, mmu-miR-122-5p, mmu-miR-181a-5p, mmu-miR-17-5p, mmu-miR-467b-5p,
mmu-miR-30e-5p, mmu-miR-190a-5p, mmu-miR-7b-5p, mmu-miR-149-5p, mmu-miR-24-3p, mmu-miR-340-5p, mmu-miR-135a-5p, mmu-miR-26a-5p, mmu-miR-503-5p, mmu-miR-1a-3p, mmu-miR-324-3p, mmu-miR-425-5p, mmu-miR-133a-3p, mmu-miR-146a-5p, mmu-miR-136-5p, mmu-miR-16-5p
